SRC (Homo sapiens): relations recorded in MSigDB transcription factor motif sets

SRC has its expression controlled by GFI1; JUN; MAZ; NFE2; POU3F1; PPARA; REPIN1; SPI1; SREBF1.